Cell type: Macrophage, Lymph node, Hodgkin Lymphoma
Species: Homo sapiens
Database: CellMarker 2.0
Cell Ontology: CL:0000235
Papers: Whole-slide image analysis of the tumor microenvironment identifies low B-cell content as a predictor of adverse outcome in patients with advanced-stage classical Hodgkin lymphoma treated with BEACOPP. Haematologica 2020 (PMID 32381573) | Single-Cell Transcriptome Analysis Reveals Disease-Defining T-cell Subsets in the Tumor Microenvironment of Classic Hodgkin Lymphoma. Cancer discovery 2019 (PMID 31857391)
Tissue: Lymph node
Condition: Hodgkin Lymphoma

Marker genes (1):
- CD68 (CD68 molecule): experiment (PMID 31857391, 32381573)
